Organism: Drosophila melanogaster
Source: FlyEnrichr library GO Biological Process GeneRIF
Set type: genes linked to the term through PubMed papers that mention both

Genes (11):
aPKC bnl ci CkIIalpha CkIIbeta dac Gli hh hyx pzg smo

Gene list: positive regulation of hh target transcription factor activity (GO:0007228)
